EGR2 (early growth response 2) (part 2 of 7)
Homo sapiens, UniBind robust binding sites

Method: ChIP-seq peaks with a well-placed motif match, within 1000 bases of a transcription start site; from most of the collection's experiments

Genes with a site, most supported first, continued:
ATN1 C12orf57 RNU7-1 PTPN6 LPCAT3 C1R C1RL C1RL-AS1 AC018653.3 PEX5 AC018653.1 LOC100419928 RPS20P29 SLC2A14 RPS20P28 FOXJ2 C3AR1 NECAP1 ENSG00000279865 FAM66C FAM86FP AC092745.5 RIMKLB PHC1 AC006581.2
ENSG00000214826 LOC374443 LOC105369728 ENSG00000291107 CD69 GABARAPL1 MAGOHB STYK1 IQSEC3P2 ENSG00000256237 LRP6 BORCS5 LOH12CR2 DUSP16 CREBL2 CDKN1B DDX47 GPRC5A HEBP1 HTR7P1 AC023790.2 FAM234B GRIN2B ATF7IP ENSG00000244573
ENSG00000290040 H4C16 RERG EPS8 PLEKHA5 AEBP2 PDE3A PYROXD1 LDHB ENSG00000285854 CMAS C2CD5 ENSG00000250166 ETNK1 ETNK1-DT SOX5 BCAT1 ENSG00000255921 DNAI7 ETFRF1 KRAS AC087239.1 ENSG00000289928 AC022367.1 RASSF8
RASSF8-AS1 BHLHE41 AC022509.3 SSPN ENSG00000255968 INTS13 FGFR1OP2 TM7SF3 MED21 STK38L BMAL2 PPFIBP1 KLHL42 MANSC4 PTHLH CCDC91 AC022364.1 FAR2 TMTC1 IPO8 AC012673.1 CAPRIN2 LINC00941 AC010198.1 TSPAN11
DDX11 DDX11-AS1 SNORA75 ENSG00000291250 SINHCAF LINC02387 DENND5B DENND5B-AS1 ETFBKMT AMN1 AMN1-AS1 RPLP2P4 BICD1 BICD1-AS1 FGD4 DNM1L PKP2 AC087311.2 AK6P2 CPNE8 ENSG00000257718 KIF21A LRRK2 LINC01779 CNTN1
AC090630.1 GXYLT1 YAF2 PPHLN1 PRICKLE1 ADAMTS20 PUS7L IRAK4 TMEM117 NELL2 DBX2 ENSG00000257319 PLEKHA8P1 ANO6 ARID2 ENSG00000289229 SCAF11 ENSG00000289046 SLC38A1 SLC38A2 SLC38A2-AS1 SLC38A4-AS1 AC008035.1 SLC38A4 AMIGO2
PCED1B RPAP3 ENSG00000257433 RAPGEF3 SLC48A1 AC004241.4 VDR AC121338.1 COL2A1 AC004801.3 SENP1 PFKM ASB8 ZNF641 AC090115.1 CCNT1 AC117498.1 CACNB3 DDX23 DRC2 RPL32P27 ARF3 ENSG00000272822 WNT10B WNT1
DDN PRKAG1 KMT2D TUBA1B ENSG00000258017 TUBA1A TUBA1C ENSG00000258101 TROAP C1QL4 DNAJC22 SPATS2 PRPF40B TMBIM6 NCKAP5L BCDIN3D-AS1 BCDIN3D FAIM2 AQP6 RACGAP1 SMARCD1 GPD1 CERS5 LIMA1 ATF1
TMT1A ENSG00000289695 RNU6-87P SLC11A2 CSRNP2 TFCP2 POU6F1 DAZAP2 SMAGP SLC4A8 SLC4A8-AS1 SCN8A AC068987.3 FIGNL2-DT FIGNL2 ACVR1B TAMALIN NR4A1 ATG101 KRT80 ENSG00000285102 KRT86 AC121757.1 KRT75 KRT78
KRT18 EIF4B TNS2 TNS2-AS1 SPRYD3 IGFBP6 ENSG00000258074 ENSG00000257808 CSAD ZNF740 RARG SLC61A1 ESPL1 AAAS SP1 AMHR2 PCBP2 MAP3K12 TARBP2 AC023509.3 ATF7 ATF7-NPFF ATP5MC2 CALCOCO1 LINC03233
RN7SKP289 HOXC13 HOXC11 HOXC8 HOXC6 HOXC4 ENSG00000250654 LOC100240735 AC023794.6 NFE2 ENSG00000258086 AC079313.2 ENSG00000289854 ZNF385A ENSG00000257477 PDE1B OR10AE3P AC009779.5 TMT1B ITGA7 RDH5 CD63 CD63-AS1 GDF11 ORMDL2
SARNP DNAJC14 TMEM198B PYM1 DGKA CDK2 PMEL AC025162.1 IKZF4 ERBB3 AC034102.6 MYL6B MYL6 MYL6B-AS1 SMARCC2 AC073896.4 RNF41 ANKRD52 COQ10A CS ENSG00000257303 PAN2 STAT2 ENSG00000274569 AC024884.2
TIMELESS SPRYD4 GLS2 ENSG00000285528 RNU6-343P BAZ2A PTGES3 NACA HSD17B6 PRIM1 ENSG00000278400 AC026120.3 NEMP1 NAB2 STAT6 LRP1 SHMT2 AC137834.2 COXFA4L2 R3HDM2 R3HDM2-DT LOC124902947 ARHGAP9 MARS1 MIR6758
MBD6 KIF5A PIP4K2C DTX3 ARHGEF25 B4GALNT1 OS9 AGAP2-AS1 AGAP2 TSPAN31 CDK4 CYP27B1 METTL1 EEF1AKMT3 ENSG00000257921 CTDSP2 ATP23 LRIG3 LRIG3-DT SLC16A7 USP15 MIR6125 MON2 MIRLET7IHG AC048341.2
DPY19L2 RXYLT1 SRGAP1 LOC100419700 AC020611.2 KICS2 ENSG00000243024 XPOT TBK1 RASSF3 TBC1D30 GNS ENSG00000288591 WIF1 LEMD3 LOC124902953 MSRB3 LINC02454 HMGA2 LLPH LLPH-DT TMBIM4 ENSG00000228144 HELB CAND1
DYRK2 IFNG-AS1 RAP1B ENSG00000289173 NUP107 LOC100507250 SLC35E3 MDM2 CPM CPSF6 AC020656.1 FRS2 RAB3IP RAB3IP-DT CNOT2 PRANCR KCNMB4 PTPRB ZFC3H1 THAP2 FAABTP RAB21 TBC1D15 TRHDE ENSG00000236333
CAPS2 GLIPR1L1 AC121761.2 ENSG00000257497 PHLDA1 ENSG00000257839 NAP1L1 BBS10 OSBPL8 ENSG00000257526 ZDHHC17 CSRP2 E2F7 SYT1 PAWR ENSG00000258048 PPP1R12A PPP1R12A-AS1 MIR618 LIN7A PPFIA2 METTL25 CCDC59 TMTC2 AC091214.1
SLC6A15 ALX1 RLIG1 TMTC3 CEP290 KITLG LOC105369885 AC010201.3 AC010201.2 ENSG00000139323 GALNT4 ENSG00000270344 ENSG00000279939 ATP2B1 ATP2B1-AS1 EEA1 LOC105369908 ENSG00000257512 NUDT4 ENSG00000257252 SOCS2 SOCS2-AS1 CRADD PLXNC1 AC073655.3
AC073655.1 CEP83 CEP83-DT TMCC3 NDUFA12 NR2C1 VEZT FGD6 METAP2 USP44 NTN4 AMDHD1 CCDC38 LTA4H CDK17 SLC9A7P1 TMPO TMPO-AS1 SLC25A3 APAF1 IKBIP ANKS1B AC078916.1 BLTP3B BLTP3B-DT
ACTR6 ENSG00000257489 GOLGA2P5 SCYL2 DEPDC4 GAS2L3 ARL1 DRAM1 AC084398.2 RPL9P24 WASHC3 NUP37 PARPBP C12orf42 NT5DC3 ENSG00000257327 HSP90B1 TTC41P MIR3652 UQCC6 TDG ENSG00000288744 HCFC2 GLT8D2 NFYB
SLC41A2 NOPCHAP1 ALDH1L2 WASHC4 C12orf75 CASC18 CKAP4 TCP11L2 POLR3B RFX4 RIC8B ENSG00000257545 TMEM263 TMEM263-DT MTERF2 CRY1 AC078929.1 ABTB3 ENSG00000258072 CMKLR1 AC008119.1 SART3 ISCU ENSG00000257221 CORO1C
SVOP ENSG00000279630 FOXN4 KCTD10 UBE3B MVK MMAB FAM222A TCHP GIT2 ENSG00000286220 ENSG00000290863 IFT81 ATP2A2 ENSG00000289311 ANAPC7 ENSG00000258011 ARPC3 GPN3 FAM216A VPS29 RAD9B ENSG00000278993 TCTN1 HVCN1
PPP1CC CUX2 PHETA1 LINC02356 SH2B3 ATXN2 ATXN2-AS ALDH2 MAPKAPK5 MAPKAPK5-AS1 ENSG00000292259 ERP29 TMEM116 NAA25 TRAFD1 HECTD4 PTPN11 RPH3A RASAL1 CFAP73 MIR7106 DDX54 RITA1 DRC10 TPCN1
SLC8B1 PLBD2 ENSG00000257935 AC009731.1 TBX3 LOC124900329 AC078880.4 AC009803.2 AC079384.2 LINC00173 AC125603.3 SPRING1 RNFT2 ENSG00000290033 FBXW8 TESC ENSG00000258285 FBXO21 NOS1 KSR2 RFC5 WSB2 VSIG10 PEBP1 TAOK3
SUDS3 LOC124903031 LOC105370024 PRKAB1 BICDL1 RAB35 RAB35-AS1 GCN1 AC004263.1 PXN RNU4-1 COX6A1 ENSG00000111780 TRIAP1 GATC DYNLL1 SRSF9 NRAV COQ5 RNF10 LOC128071547 CABP1 CABP1-DT MLEC UNC119B
ACADS SPPL3 OASL ENSG00000279001 P2RX7 P2RX4 CAMKK2 ANAPC5 RNF34 MIR7107 KDM2B ORAI1 ENSG00000286586 TMEM120B AC084018.1 AC084018.2 PSMD9 ENSG00000256950 AC069503.4 BCL7A LINC02985 MLXIP B3GNT4 VPS33A ENSG00000256861
ZCCHC8 AC127002.2 RSRC2 KNTC1 DENR CCDC62 HIP1R VPS37B ABCB9 OGFOD2 ENSG00000256028 ARL6IP4 PITPNM2 PITPNM2-AS1 CDK2AP1 SBNO1 SBNO1-AS1 MIR8072 KMT5A RILPL2 SNRNP35 RILPL1 DDX55 GTF2H3 EIF2B1
ATP6V0A2 CCDC92 ZNF664 ENSG00000274874 LOC105370047 ENSG00000278973 ENSG00000280444 UBC AACS TMEM132B GLT1D1 RIMBP2 ENSG00000279650 RAN ENSG00000279581 ADGRD1 ENSG00000279153 SFSWAP RNA5SP378 ENSG00000279283 PUS1 ENSG00000255992 EP400 EP400P1 NOC4L
DDX51 AC138466.1 LINC02361 AC148477.2 FBRSL1 MIR6763 LRCOL1 P2RX2 PXMP2 POLE ENSG00000256632 PGAM5 GOLGA3 CHFR ENSG00000236617 ZNF605 LOC124903064 ZNF26 ZNF84 ZNF84-DT ZNF140 ZNF891 ZNF10 ENSG00000256825 MPHOSPH8
PSPC1 ZMYM5 AL355001.2 ZMYM2 GJA3 IFT88 LOC105370103 LATS2 SKA3 MRPL57 MIPEPP3 LOC101928764 ZDHHC20 MICU2 ENSG00000234685 ENSG00000262619 LOC124903134 SACS LINC00327 TNFRSF19 ENSG00000289332 MIPEP PCOTH LOC105370115 SPATA13
ENSG00000273167 SPATA13-AS1 PARP4 ATP12A AL391560.2 CPAP NUP58 AL590787.1 ATP8A2 RNF6 AL138966.2 CDK8 WASF3 GPR12 USP12 ENSG00000230641 RPL21 ENSG00000234772 ENSG00000275294 RASL11A GTF3A MTIF3 ENSG00000289827 LNX2 ENSG00000186184
LINC00543 CDX2 PAN3 FLT1 ENSG00000279393 POMP ENSG00000289569 MTUS2 SLC7A1 UBL3 LINC00572 KATNAL1 ENSG00000289302 ENSG00000225039 UBE2L5 HMGB1 USPL1 ENSG00000286286 HSPH1 B3GLCT FRY AL138708.1 ENSG00000237637 BRCA2 ZAR1L
N4BP2L1 PDS5B STARD13 STARD13-AS RFC3 RNU5A-4P ENSG00000280431 NBEA DCLK1 CCDC169 CCDC169-SOHLH2 SPART-AS1 SPART CCNA1 SERTM1 RFXAP ENSG00000236711 SMAD9 ALG5 EXOSC8 SUPT20H TRPC4 ENSG00000287477 UFM1 LINC00571
LHFPL6 COG6 LOC124903255 AZU1P1 ENSG00000230710 ENSG00000288542 RLIMP1 SLC25A15 SUGT1P3 WBP4 KBTBD6 KBTBD6-DT KBTBD7 MTRF1 NAA16 RGCC VWA8 VWA8-AS1 DGKH AKAP11 ENSG00000233259 ENSG00000229928 AL162713.2 SERP2 TSC22D1
NUFIP1 GPALPP1 GTF2F2 TPT1 ENSG00000170919 SLC25A30 ENSG00000251015 COG3 ERICH6B ZC3H13 CPB2-AS1 LCP1 LRRC63 RUBCNL LRCH1 ESD SUCLA2 NUDT15 RB1 RB1-DT RCBTB2 AL157813.1 ENSG00000289900 FNDC3A AL161421.1
CDADC1 ENSG00000288743 CAB39L SETDB2 PHF11 RCBTB1 EBPL KPNA3 AL136301.1 SPRYD7 TRIM13 MIR3613 ENSG00000176124 DLEU2 ENSG00000275559 ENSG00000276089 AL137060.3 FAM124A INTS6 INTS6-AS1 WDFY2 DHRS12 ENSG00000231856 TMEM272 ENSG00000285444
ATP7B ALG11 NEK5 LOC101929657 NEK3 THSD1 CKAP2 CKAP2-DT ENSG00000290856 ENSG00000250299 ENSG00000273784 SUGT1 SUGT1-DT ENSG00000288765 TDRD3 LINC00355 PCDH9 DACH1 BORA MZT1 DIS3 PIBF1 KLF5 TBC1D4 COMMD6
UCHL3 ENSG00000261553 LMO7 LMO7-AS1 KCTD12 FBXL3 MYCBP2-AS1 MYCBP2 LOC127898562 SLAIN1 MIR3665 POU4F1 OBI1 RBM26 NDFIP2 NDFIP2-AS1 SPRY2 SLITRK5 MIR4500HG MIR17HG AL354811.1 TGDS GPR180 SOX21 SOX21-AS1
ENSG00000287635 ENSG00000289887 ABCC4 DZIP1 DNAJC3 DNAJC3-DT UGGT2 HS6ST3 OXGR1 RAP2A AL442067.3 IPO5 FARP1 STK24 ENSG00000224418 SLC15A1 DOCK9 UBAC2 UBAC2-AS1 TM9SF2 ENSG00000280734 ENSG00000203441 CLYBL PCCA ENSG00000274605
GGACT TMTC4 ENSG00000289594 NALCN-AS1 NALCN TPP2 TEX30 BIVM ERCC5 LINC00460 NALF1 AL359436.1 LIG4 ABHD13 IRS2 LOC101927712 COL4A2 COL4A1 RAB20 NAXD NAXD-AS1 CARS2 ING1 PRECSIT ANKRD10
ARHGEF7 ARHGEF7-AS2 AL353704.1 TUBGCP3 AL139384.2 ATP11A ENSG00000274922 AL356752.1 MCF2L ENSG00000235280 ENSG00000289354 F10-AS2 PROZ PCID2 CUL4A LAMP1 GRTP1 ADPRHL1 DCUN1D2 SLC9D1 TMEM255B GAS6 GAS6-DT RASA3 CDC16
UPF3A CHAMP1 TTC5 AL356019.1 TEP1 OSGEP APEX1 PIP4P1 PNP ENSG00000259060 RNASE1 NDRG2 RNASE8 ZNF219 TMEM253 SUPT16H LOC107984643 CHD8 TOX4 RAB2B SALL2 TRAV12-2 TRAJ57 TRAJ56 DAD1
OXA1L OXA1L-DT LRP10 REM2 RBM23 ENSG00000237054 AJUBA ENSG00000258457 ENSG00000259132 ENSG00000280129 C14orf93 PSMB5 CDH24 ACIN1 C14orf119 SLC7A8 RNF212B HOMEZ BCL2L2 SLC22A17 EFS ENSG00000273618 ZFHX2 AP1G2 AL136419.3
CPNE6 NRL PCK2 DCAF11 PSME1 EMC9 RNF31 PSME2 ENSG00000259529 IRF9 IPO4 AL136295.17 TM9SF1 ENSG00000288820 AL136295.6 CHMP4A ENSG00000254692 GMPR2 NEDD8 NEDD8-MDP1 RABGGTA AL096870.6 AL096870.8 DHRS1 NOP9
NFATC4 NYNRIN KHNYN SDR39U1 ENSG00000258744 GZMB STXBP6 NOVA1 NOVA1-DT FOXG1 ENSG00000257126 LINC01551 LINC02282 AL135878.1 SCFD1 COCH AP4S1 STRN3 HECTD1 AL352984.1 ARHGAP5 ENSG00000258655 RNU6-7 AL161665.2 ENSG00000289111
NPAS3 SPTSSA EAPP SNX6 CFL2 BAZ1A-AS1 SRP54 ENSG00000258704 ENSG00000151327 NFKBIA INSM2 BRMS1L AL162311.3 NKX2-1 ENSG00000257520 NKX2-8 PAX9 SLC25A21 SLC25A21-AS1 RNU6-273P FOXA1 TTC6 TRAPPC6B FBXO33 LOC105370460
DORIP1 ENSG00000258633 KLHL28 TOGARAM1 PRPF39 PRPF39-DT MIS18BP1 RPS29 RN7SL1 RPL36AL MGAT2 DNAAF2 POLE2 KLHDC2 NEMF RN7SL2 AL627171.1 ENSG00000282885 ARF6 ENSG00000289531 VCPKMT SOS2 L2HGDH DMAC2L CDKL1
AL359397.1 MAP4K5 ATL1 SAV1 ENSG00000289866 ENSG00000288855 NIN AL133485.3 PYGL TRIM9 FRMD6 ENSG00000258537 GNG2 NID2 PTGER2 ENSG00000289424 TXNDC16 GPR137C ERO1A PSMC6 STYX GNPNAT1 GNPNAT1-DT FERMT2 AL352979.4
DDHD1 DDHD1-DT AL365295.1 AL365295.2 BMP4 LOC124903317 CDKN3 CNIH1 GMFB SAMD4A GCH1 SOCS4 WDHD1 MAPK1IP1L LGALS3 DLGAP5 AL158801.3 KTN1 KTN1-AS1 PELI2 AL138995.1 AP5M1 EXOC5 SLC35F4 ARMH4
ACTR10 TIMM9 KIAA0586 DACT1 DAAM1 JKAMP L3HYPDH RTN1 DHRS7 PPM1A C14orf39 AL049874.3 SIX1 SIX4 MNAT1 PRKCH LINC03033 LINC01303 HIF1A ENSG00000258777 HIF1A-AS3 KCNH5 PPP2R5E ENSG00000261242 ESR2
AL161756.1 MTHFD1 ENSG00000234911 AKAP5 ZBTB25 ZBTB1 HSPA2 PLEKHG3 ENSG00000289290 SPTB ENSG00000288779 CHURC1-FNTB CHURC1 RAB15 FNTB MAX FUT8 ENSG00000276116 GPHN PALS1 PLEKHH1 PIGH ARG2 VTI1B RDH11
ZFYVE26 ZFP36L1 ENSG00000289626 ACTN1 ACTN1-DT EXD2 GALNT16 AL359317.1 SLC39A9 ERH CCDC177 SUSD6 SRSF5 SMOC1 COX16 MED6 TTC9 TTC9-DT ENSG00000259115 MAP3K9 MAP3K9-DT ENSG00000275630 PCNX1 AC004817.3 SIPA1L1
ZFYVE1 RBM25 ENSG00000258813 PSEN1 PAPLN ENSG00000252839 ENSG00000133961 ACOT2 ACOT6 DNAL1 PNMA1 MIR4505 MIDEAS MIDEAS-AS1 ZNF410 COQ6 FAM161B BBOF1 ENTPD5 ALDH6A1 LIN52 NPC2 ISCA2 LTBP2 YLPM1
DLST RPS6KL1 PGF EIF2B2 MLH3 ZC2HC1C AF111167.1 ENSG00000289340 FOS ENSG00000259687 JDP2 ENSG00000259319 ENSG00000289918 FLVCR2 TTLL5 ERG28 TGFB3 GPATCH2L AC016526.4 VASH1 ENSG00000258569 ANGEL1 AF111169.2 ENSG00000288762 IRF2BPL
AC007686.3 ENSG00000289347 CIPC ENSG00000259164 AC007375.3 TMEM63C AHSA1 VIPAS39 ISM2 SPTLC2 ADCK1 NRXN3 STON2 SEL1L FLRT2 FLRT2-AS1 KCNK10 ENSG00000258983 ZC3H14 EML5 TTC8 FOXN3 FOXN3-AS1 TDP1 ENSG00000275198
CALM1 LINC00642 AL096869.3 ENSG00000287663 LINC02321 RPS6KA5 DGLUCY AL135818.1 GPR68 CCDC88C CCDC88C-DT PPP4R3A ENSG00000278342 TC2N FBLN5 TRIP11 ATXN3 CPSF2 NDUFB1 SLC24A4 RIN3 LGMN GOLGA5 CHGA ITPK1
LYSET MOAP1 ENSG00000259066 UBR7 GON7 BTBD7 UNC79 PRIMA1 ENSG00000279593 CCDC197 OTUB2 IFI27L2 SERPINA1 ENSG00000289541 AL132990.1 AL049839.3 SERPINA3 GSC ENSG00000285205 DICER1 DICER1-AS1 ENSG00000258615 CLMN LINC02292 SYNE3
TUNAR ATG2B GSKIP AK7 PAPOLA ENSG00000260806 ENSG00000235785 ENSG00000289137 SETD3 CCNK AL160313.1 HHIPL1 EML1 EVL DEGS2 YY1 SLC25A29 SLC25A47 WARS1 WDR25 BEGAIN MEG3 MIR770 MIR370 AL355836.2
LINC02314 DIO3 DIO3OS MIR1247 ENSG00000258404 LINC00239 ENSG00000289049 PPP2R5C HSP90AA1 WDR20 MOK ZNF839 CINP TECPR2 ANKRD9 MIR4309 ENSG00000289862 RN7SL546P RCOR1 TRAF3 CDC42BPB EXOC3L4 TNFAIP2 ENSG00000259717 ENSG00000289917
ENSG00000259374 RPL21P13 EIF5 ENSG00000291313 MARK3 RNU7-160P BAG5 COA8 ENSG00000256500 KLC1 AL049840.5 ZFYVE21 XRCC3 ENSG00000270591 ATP5MJ KIF26A LINC02691 RNU6-684P TMEM179 AL583722.3 INF2 ADSS1 SIVA1 AKT1 ZBTB42
ENSG00000279140 VESTAR CEP170B PLD4 CLBA1 GPR132 LOC124903398 JAG2 NUDT14 ENSG00000257622 BTBD6 BRF1 PACS2 TEX22 CRIP2 TEDC1 ENSG00000253364 IGHV4-30-2 IGHV4-39 IGHV4-80 NIPA2 CYFIP1 UBE3A LINC02248 ENSG00000291258
APBA2 AC174469.1 ENTREP2 LCIIAR TJP1 AC022613.2 ARHGAP11B-DT ARHGAP11B FAN1 LINC02352 KLF13 CHRNA7 ENSG00000262728 ARHGAP11A-SCG5 FMN1 LOC105370759 RYR3 RYR3-DT KATNBL1 EMC4 SLC12A6 LPCAT4 ZNF770 DPH6 DPH6-DT
CDIN1 ENSG00000259280 MEIS2 AC078909.1 LINC01852 SPRED1 RASGRP1 ENSG00000259269 THBS1 GPR176 GPR176-DT EIF2AK4 BMF ANKRD63 PLCB2 INAFM2 CCDC9B DISP2 ENSG00000289148 KNSTRN IVD BAHD1 RPUSD2 RAD51 RAD51-AS1
GCHFR C15orf62 RHOV ENSG00000274798 VPS18 ENSG00000251161 CHAC1 INO80 OIP5-AS1 ENSG00000285920 RTF1 ITPKA LTK RPAP1 LOC105370791 MAPKBP1 JMJD7-PLA2G4B JMJD7 AC020659.2 PLA2G4B MIR4310 SPTBN5 LOC105370792 EHD4 ZNF106
HAUS2 LRRC57 ENSG00000285942 STARD9 ENSG00000260282 TTBK2 CCNDBP1 AC068724.1 LOC124903478 EPB42 TGM5 TUBGCP4 ZSCAN29 TP53BP1 MAP1A PDIA3 CATSPER2P1 ELL3 SERF2 MFAP1 WDR76 FRMD5 GOLM2 ENSG00000289277 CTDSPL2
ENSG00000259595 EIF3J EIF3J-DT SPG11 TRIM69 RNU1-78P AC051619.6 SHF AC051619.8 SLC28A2-AS1 AC051619.11 SLC30A4 BLOC1S6 ENSG00000260170 SQOR SEMA6D ENSG00000259572 DUT DUT-AS1 FBN1 FBN1-DT CEP152 SECISBP2L GALK2 COPS2
ENSG00000259467 SLC27A2 GABPB1 ENSG00000244879 GABPB1-IT1 AHCYP7 USP8 TRPM7 LOC128092252 SPPL2A ENSG00000273674 AP4E1 TIPE3 GLDN DMXL2 SCG3 LYSMD2 TMOD3 MAPK6 MAPK6-DT MYO5C ENSG00000231169 MYO5A ARPP19 ATOSA
ENSG00000287500 ONECUT1 RAB27A PYGO1 ENSG00000285805 PRTG NEDD4 RFX7 TEX9 MNS1 ZNF280D LINC03065 TCF12 ENSG00000285253 TCF12-DT GCOM1 MYZAP ALDH1A2 ENSG00000259285 AC084781.1 ADAM10 ENSG00000286897 MINDY2 MINDY2-DT SLTM
RNF111 CCNB2 MYO1E FAM81A GTF2A2 BNIP2 ENSG00000259238 ICE2 RORA-AS1 RORA AC009560.1 VPS13C ENSG00000259251 ENSG00000291297 TLN2 TPM1 AC087612.1 LACTB RPS27L RAB8B APH1B USP3 AC007950.2 USP3-AS1 SNX1
SNX22 PPIB CSNK1G1 ZNF609 OAZ2 RBPMS2 PIF1 PLEKHO2 ENSG00000249240 AC069368.2 SPG21 MTFMT SLC51B AC013553.3 PDCD7 CLPX PARP16 RNU5B-1 DENND4A RAB11A MEGF11 MAP2K1 ENSG00000259347 SMAD3-AS1 C15orf61
IQCH-AS1 MAP2K5 MAP2K5-DT SKOR1 AC009292.2 PIAS1 CLN6 ENSG00000260007 ENSG00000260657 CORO2B NOX5 GLCE PAQR5 PAQR5-DT KIF23 KIF23-AS1 RPLP1 ENSG00000245750 ENSG00000259215 ENSG00000289525 TLE3 AC009434.1 UACA LRRC49 LARP6
THSD4 CT62 THSD4-AS1 NR2E3 MYO9A SENP8 PKM PARP6 CELF6 ENSG00000273025 HEXA HEXA-AS1 ENSG00000260729 ARIH1 ENSG00000261423 BBS4 HIGD2B ADPGK NEO1 ENSG00000259650 HCN4 NPTN CD276 INSYN1 LOXL1-AS1
STOML1 PML ISLR STRA6 CCDC33 CCDC33-AS1 AC090826.2 ENSG00000286696 SEMA7A ENSG00000260103 LOC124900366 AC012435.3 ARID3B AC100835.1 EDC3 CYP1A1 CSK MIR4513 ULK3 SCAMP2 MPI FAM219B COX5A RPP25 SCAMP5
PPCDC COMMD4 NEIL1 MAN2C1 ENSG00000260274 SIN3A PTPN9 SNUPN ENSG00000260235 IMP3 AC105020.6 SNX33 CSPG4 ENSG00000246877 LOC101929408 ENSG00000187812 ENSG00000291009 UBE2Q2 FBXO22 TMEM266 ETFA ISL2 SCAPER RCN2 TSPAN3
PEAK1 LINGO1 LINGO1-AS1 LINGO1-AS3 ENSG00000290666 ADAMTS7P3 ENSG00000290667 TBC1D2B SH2D7 CIB2 IDH3A SKIC8 AC090607.5 IREB2 PSMA4 CHRNB4 ENSG00000261303 ADAMTS7 MORF4L1 CTSH ANKRD34C MINAR1 ST20-MTHFS ENSG00000288604 ZFAND6
ARNT2 ARNT2-DT ENSG00000258010 CEMIP TLNRD1 ENSG00000277782 EFL1 SAXO2 RPS17 ENSG00000278013 ENSG00000284803 CPEB1 ENSG00000260836 CPEB1-AS1 AP3B2 AC022558.2 HOMER2 BTBD1 MIR4515 HDGFL3 SH3GL3 UBE2Q2P12 LOC102724135 UBE2Q2P1 LINC00933
ENSG00000254779 LOC105370947 ENSG00000291159 WDR73 NMB SEC11A ZNF592 ENSG00000286505 PDE8A AKAP13 MIR7706 NTRK3 DET1 ENSG00000173867 AEN ISG20 MFGE8 ABHD2 AC013565.3 POLG POLG-DT ENSG00000279708 MIR9-3HG AC133637.2 LOC105371031
TICRR KIF7 ARPIN ARPIN-AP3S2 ZNF710 ZNF710-AS1 U7 SEMA4B GDPGP1 CIB1 ENSG00000284626 TTLL13 ENSG00000261147 ENSG00000214433 IQGAP1 CRTC3 LINC01585 LOC105370969 FURIN MAN2A2 UNC45A HDDC3 RCCD1 PRC1 SV2B
AC127520.1 SLCO3A1 ST8SIA2 FAM174B AC106028.2 AC106028.4 ENSG00000272888 ENSG00000289200 CHD2 MIR3175 ENSG00000258611 RGMA AC108457.1 ENSG00000257060 ENSG00000258754 MCTP2 LETR1 AC012409.1 NR2F2 ENSG00000259275 ARRDC4 FAM169BP ENSG00000259424 PGPEP1L LUNAR1
AC015660.2 ENSG00000259341 LYSMD4 ADAMTS17 LINS1 ASB7 AC090907.3 AC019254.2 CHSY1 SELENOS SNRPA1 SNRPA1-DT TM2D3 ENSG00000289028 TARS3 WASH3P POLR3K SNRNP25 RHBDF1 MPG NPRL3 HBA1 ENSG00000290010 LUC7L FAM234A
AXIN1 MRPL28 PGAP6 RPL23AP5 NME4 RAB11FIP3 PIGQ NHLRC4 ENSG00000282907 RAB40C RHOT2 STUB1 STUB1-DT ANTKMT CCDC78 CIAO3 MSLN ENSG00000279136 MIR662 MSLNL RPUSD1 CHTF18 GNG13 AL023882.1 LMF1
SOX8 CEROX1 AC009041.1 ENSG00000260702 CACNA1H ENSG00000260403 ENSG00000259910 TPSP1 TPSP2 UBE2I AC120498.9 AL031714.1 BAIAP3 TSR3 GNPTG UNKL UNKL-AS1 UQCC4 ENSG00000279930 CCDC154 CLCN7 TMEM204 CRAMP1 IFT140 JPT2
MAPK8IP3 NME3 SPSB3 NUBP2 HAGH FAHD1 MSRB1 NDUFB10 ENSG00000255513 RPS2 ENSG00000255198 SNORA78 TBL3 ENSG00000277602 NOXO1 GFER SYNGR3 AC005606.2 NHERF2 NTHL1 TSC2 MIR6511B1 PKD1 MIR3180-5 RAB26
CASKIN1 MLST8 PGP DNASE1L2 ECI1 ENSG00000260778 CCNF TEDC2 ENSG00000260874 TEDC2-AS1 ATP6V0C ENSG00000259784 AMDHD2 MIR3178 ENSG00000215154 LOC652276 ENSG00000260565 KCTD5 ENSG00000279901 SRRM2-AS1 SRRM2 ELOB AC092117.1 PRSS33 ZG16B
LOC101929566 FLYWCH2 ENSG00000289222 KREMEN2 PAQR4 PKMYT1 AC004233.3 AC004233.1 ENSG00000289281 MMP25 LOC124900372 IL32 LOC124903629 ZNF205 AC108134.2 ZNF200 ZNF263 ZNF75A ZNF174 ZSCAN32 NAA60 ZNF597 ENSG00000263212 C16orf90 RPL18P12
SLX4 DNASE1 TRAP1 LOC105371062 LINC01569 ENSG00000288935 GLIS2 PAM16 VASN CORO7-PAM16 CORO7 HMOX2 NMRAL1 AC023830.3 CDIP1 ENSG00000261442 NUDT16L1 ZNF500 AC020663.2 SMIM22 ROGDI UBN1 GLYR1 PPL SEC14L5
C16orf89 ALG1 EEF2KMT AC026458.2 ENSG00000285567 ENSG00000260338 RBFOX1 TMEM114 METTL22 ABAT ENSG00000140650 TMEM186 ENSG00000260350 CARHSP1 CARHSP1-DT USP7 HAPSTR1 GRIN2A ATF7IP2 AC027277.2 EMP2 NUBP1 ENSG00000289073 AC133065.1 CLEC16A
AC007014.1 AC007220.1 PRM3 LOC124900380 RMI2 LOC105371083 ENSG00000262703 LITAF SNN TXNDC11 ENSG00000262420 ZC3H7A AC010654.1 RSL1D1 ENSG00000263307 GSPT1 SNX29 NPIPB2 ENSG00000175604 CPPED1 MRTFB MIR193BHG PKD1P3 AC138932.2 MIR3180-1
PDXDC1 NTAN1 PKD1P6 AC126763.1 MIR3180-4 BMERB1 NDE1 MARF1 MIR484 CEP20 ABCC1 ARL6IP1 ENSG00000260342 SMG1 ENSG00000260352 COQ7 COQ7-DT ITPRIPL2 ENSG00000261427 SYT17 AC130456.1 ENSG00000280265 GDE1 CCP110 VPS35L
AC002550.2 KNOP1 IQCK GPRC5B REXO5 ERI2 LYRM1 DCUN1D3 LDAF1 DNAH3 AF001550.1 CRYM ABCA15P SMG1P3 ENSG00000291073 ENSG00000258186 METTL9 UQCRC2 AC092119.2 MOSMO SDR42E2 EEF2K POLR3E SMG1P1 RRN3P3
ENSG00000291060 HS3ST2 LOC107984851 USP31 SCNN1B COG7 LOC124903667 UBFD1 EARS2 NDUFAB1 CHP2 ENSG00000279756 CACNG3 RBBP6 TNRC6A ENSG00000262587 LCMT1P1 LINC02175 LCMT1 LCMT1-AS1 ZKSCAN2 ZKSCAN2-DT C16orf82 NSMCE1 NSMCE1-DT
IL21R GSG1L RNY1P10 XPO6 SBK1 AC138904.3 LOC124903670 CLN3 ENSG00000261832 SGF29 AC020765.2 SULT1A2 SULT1A1 ATXN2L AC145285.3 TUFM SH2B1 AC133550.3 ATP2A1 ATP2A1-AS1 RABEP2 NFATC2IP ENSG00000291188 ENSG00000289080 AC009093.4
ENSG00000198106 ENSG00000289029 ENSG00000260413 ENSG00000205534 ENSG00000279583 SLC7A5P1 ENSG00000288632 QPRT SPN KIF22 MAZ AC009133.4 PRRT2 ENSG00000238045 ENSG00000280893 ENSG00000281348 MVP SEZ6L2 ASPHD1 KCTD13 ENSG00000247735 TMEM219 TAOK2 HIRIP3 INO80E
DOC2A LOC112694756 PPP4C TBX6 YPEL3 YPEL3-DT MAPK3 ENSG00000261416 SMG1P5 CD2BP2 ENSG00000260219 TBC1D10B ZNF48 ZNF771 DCTPP1 SEPHS2 ZNF768 ENSG00000278922 ZNF747 ZNF747-DT ENSG00000261459 ZNF764 ZNF688 AC002310.2 ZNF785
AC093249.2 ZNF689 ENSG00000289491 ENSG00000261680 ENSG00000288983 PRR14 FBRS SRCAP SRCAP-AS1 PHKG2 RNF40 CFAP119 ZNF629 AC106886.3 BCL7C MIR762 FBXL19 FBXL19-AS1 ORAI3 ENSG00000261487 SETD1A AC135048.3 HSD3B7 STX1B STX4
ZNF668 ZNF646 VKORC1 ENSG00000255439 ENSG00000280160 BCKDK KAT8 AC135050.5 PRSS8 FUS PYCARD PYCARD-AS1 ITGAM ITGAX ITGAD ZNF843 AC026471.4 ARMC5 AC026471.1 RUSF1 RUSF1-DT ZNF267 ENSG00000261727 ENSG00000260584 AC018558.1
ENSG00000269622 SHCBP1 VPS35 ORC6 ENSG00000260782 HDIP1 GPT2 DNAJA2 DNAJA2-DT PHKB ITFG1 LINC02192 LONP2 SIAH1 LOC105371240 CBLN1 SYNAGE ZNF423 CNEP1R1 TENT4B ADCY7 NOD2 CYLD CYLD-AS1 MIR3181
AC025810.1 LINC02128 SALL1 LOC105371256 TOX3 CHD9NB CHD9 RBL2 AKTIP RPGRIP1L FTO IRX3 ENSG00000245694 ENSG00000289307 RN7SL841P IRX6 MMP2 LPCAT2 GNAO1-DT GNAO1 AMFR MT2A AC026461.3 NUP93 NUP93-DT
HERPUD1 NLRC5 CPNE2 ENSG00000260148 ENSG00000279803 RSPRY1 PSME3IP1 CX3CL1 CCL17 CIAPIN1 COQ9 POLR2C DOK4 CCDC102A ADGRG1 KATNB1 ENSG00000288753 KIFC3 LOC388282 USB1 ZNF319 MMP15 CFAP20 ENSG00000260927 GINS3
AC009118.2 ENSG00000260186 NDRG4 GOT2 ENSG00000245768 BEAN1 TK2 AC010542.4 CKLF CKLF-CMTM1 CMTM3 DYNC1LI2 DYNC1LI2-DT PDP2 RRAD CIAO2B CES2 ENSG00000280416 CBFB PHAF1 TRADD FBXL8 NOL3 MATCAP1 FBXL9P
TMEM208 PLEKHG4 LRRC36 KCTD19 TPPP3 HSD11B2 AC009061.1 ATP6V0D1 ATP6V0D1-DT RIPOR1 AC027682.6 AC027682.2 AC027682.3 CTCF LOC100505942 CARMIL2 ACD PARD6A GFOD2 CENPT NUTF2 EDC4 ENSG00000261884 LCAT SLC12A4
ENSG00000289991 DPEP2 AC020978.4 PLA2G15 SLC7A6 SLC7A6OS PRMT7 SMPD3 AC099521.3 ZFP90 CDH3 CDH1 HAS3 UTP4 CHTF8 DERPC PDF CYB5B NFAT5 MIR1538 WWP2 PDXDC2P-NPIPB14P PDXDC2P ENSG00000290709 PDPR
ST3GAL2 COG4 SF3B3 ENSG00000279569 MTSS2 VAC14 ENSG00000260156 CMTR2 LOC102723786 ENSG00000261348 ZNF19 MARVELD3 PHLPP2 AC009097.4 ATXN1L ENSG00000279592 ZNF821 AC009127.1 IST1 DHODH DHX38 TXNL4B LINC01572 ZFHX3-AS1 ZFHX3
PSMD7 PSMD7-DT AC009053.2 PDPR2P GLG1 FA2H WDR59 ZNRF1 AC099508.1 ZFP1 CTRB2 LOC100506281 BCAR1 CFDP1 AC009163.7 ENSG00000291051 GABARAPL2 ADAMTS18 AC025284.1 WWOX AC079414.3 WWOX-AS2 MAF AC009159.1 LINC01227
CDYL2 CMC2 CENPN ENSG00000286221 ATMIN GCSH ENSG00000260643 ENSG00000284512 GAN ENSG00000289067 CMIP MIR6504 ENSG00000197943 MPHOSPH6 ENSG00000261029 HSBP1 CDH13-AS2 ENSG00000288849 MLYCD OSGIN1 NECAB2 MBTPS1 ENSG00000260018 TAF1C ADAD2
MEAK7 ENSG00000261471 COTL1 KLHL36 USP10 CRISPLD2 KIAA0513 ENSG00000289551 CIBAR2 AC092275.1 GSE1 AC018695.9 IRF8 AC092723.3 FENDRR FOXF1 ENSG00000260944 AC009108.2 ENSG00000289423 FBXO31 MAP1LC3B ZCCHC14 ZCCHC14-DT JPH3 LOC124903750
KLHDC4 ENSG00000260498 MIR6775 SLC7A5 ENSG00000260443 BANP AC134312.3 AC134312.4 ZNF469 ZFPM1 ZFPM1-AS1 ZC3H18 ENSG00000289151 CYBA MVD SNAI3-AS1 RNF166 CTU2 ENSG00000224888 APRT GALNS TRAPPC2L LOC101927793 CBFA2T3 AC135782.3
LINC02138 CDH15 ANKRD11 ENSG00000287351 ENSG00000197912 DPEP1 CHMP1A SPATA33 VPS9D1-AS1 VPS9D1 ZNF276 FANCA SPIRE2 TCF25 MC1R ENSG00000198211 TUBB3 AC092143.2 DEF8 CENPBD1P AFG3L1P DBNDD1 DRC4 URAHP DOC2B
RPH3AL-AS1 LIAT1 VPS53 TLCD3A GEMIN4 DBIL5P NXN TIMM22 ABR YWHAE CRK MYO1C INPP5K PITPNA-AS1 SLC43A2 RILP WDR81 RPA1 SMYD4 ENSG00000108958 RTN4RL1-AS1 RTN4RL1 DPH1 OVCA2 AC090617.10
SMG6 SRR SGSM2 ENSG00000263345 MNT ENSG00000279872 METTL16 PAFAH1B1 CLUH AC005696.1 CCDC92B RAP1GAP2 TRPV3 RPL21P125 EMC6 TAX1BP3 ITGAE NCBP3 CAMKK1 P2RX1 ANKFY1 UBE2G1 PELP1 PELP1-DT ARRB2
ZMYND15 CXCL16 PSMB6 MINK1 CHRNE PFN1 SPAG7 AC004771.4 CAMTA2 AC004771.3 INCA1 KIF1C ZNF232 ZNF232-AS1 ZNF594 ZNF594-DT RABEP1 NUP88 RPAIN DHX33 ENSG00000262099 DERL2 MIS12 SMIM48 LOC124903903
LOC339166 WSCD1 LOC105371509 PIMREG PITPNM3 MED31 C17orf100 SLC13A5 ALOX12P2 ENSG00000215067 RNASEK ENSG00000267047 ENSG00000267532 SLC16A13 SLC16A11 CLEC10A ENSG00000279812 DLG4 ACADVL DVL2 PHF23 ELP5 CTDNEP1 CLDN7 SLC2A4
EIF5A GPS2 NEURL4 KCTD11 PLSCR3 NLGN2 SPEM1 ENSG00000262880 TMEM102 FGF11 CHRNB1 ZBTB4 ENSG00000181222 TNFSF12 TNFSF12-TNFSF13 TNFSF13 AC016876.3 SENP3 EIF4A1 SNORA48 ENSG00000264772 MPDU1 MPDU1-AS1 SHBG SAT2
ATP1B2 WRAP53 TP53 EFNB3 DNAH2 ENSG00000288748 ENSG00000288929 CYB5D1 NAA38 CHD3 RNF227 CNTROB TRAPPC1 ENSG00000262492 ENSG00000279174 ALOXE3 ENSG00000288993 PER1 VAMP2 SNORD118 TMEM107 ENSG00000266824 AURKB LINC00324 CTC1
RANGRF SLC25A35 RPL26 ENSG00000263809 ENSG00000288750 RNF222 NDEL1 MYH10 NTN1 CFAP52 STX8 USP43 AC118755.2 GAS7 MYH3 SCO1 ADPRM TMEM220 TMEM220-AS1 ENSG00000285220 AC015908.2 ENSG00000289964 MAP2K4 RPL21P122 ARHGAP44
ARHGAP44-AS1 ELAC2 HS3ST3A1 COX10 COX10-DT HS3ST3B1 CDRT8 PMP22 ENSG00000279567 TRIM16 UBB SNHG29 LRRC75A ZNF624 AC098850.2 TNFRSF13B MPRIP AC104024.4 ENSG00000278864 PLD6 FLCN ENSG00000264187 RPL13P12 MED9 RASD1
AC020558.6 PEMT AC020558.1 ENSG00000273948 ENSG00000274836 RAI1 DRC3 TOM1L2 ATPAF2 GID4 DRG2 ALKBH5 LLGL1 MIEF2 AC127537.1 SMCR8 TOP3A SHMT1 EVPLL LINC02076 TRIM16L TVP23B PRPSAP2 ENSG00000263045 SACK1G
ENSG00000262074 AC007952.4 SNORD3D AC007952.6 EPN2 MIR1180 B9D1 MAPK7 MFAP4 AC004448.5 LOC105371574 SLC47A1 AC025627.1 MTCO1P39 ALDH3A2 SLC47A2 ALDH3A1 ULK2 AKAP10 SPECC1 SPECC1-DT ENSG00000225014 USP22 TMEM11 TMEM11-DT
